Relations of Homo sapiens CLEC4A in curated interaction databases, through Pathway Commons

CLEC4A interacts with ADGRA3 (BioGRID) [PMID 33961781]; ALCAM (BioGRID) [PMID 33961781]; ARFGEF2 (BioGRID) [PMID 33961781]; ARL8B (BioGRID) [PMID 33961781]; ATP2B3 (BioGRID) [PMID 33961781]; ATP2B4 (BioGRID) [PMID 33961781]; ATP6V0C (BioGRID) [PMID 33961781]; ATRN (BioGRID) [PMID 33961781]; BCAM (BioGRID) [PMID 33961781]; CADM4 (BioGRID) [PMID 33961781]; CD320 (BioGRID) [PMID 33961781]; CDH1 (BioGRID) [PMID 33961781]; CTNNA1 (BioGRID) [PMID 33961781]; CTNNA2 (BioGRID) [PMID 33961781]; CUX1 (BioGRID) [PMID 33961781]; DAB2IP (BioGRID) [PMID 33961781]; DNAJC16 (BioGRID) [PMID 33961781]; DSC3 (BioGRID) [PMID 33961781]; EFNB1 (BioGRID) [PMID 33961781]; EFNB3 (BioGRID) [PMID 33961781]; EIF2B4 (BioGRID) [PMID 33961781]; EIF2B5 (BioGRID) [PMID 33961781]; EPHA1 (BioGRID) [PMID 33961781]; EPHB4 (BioGRID) [PMID 33961781]; F3 (BioGRID) [PMID 33961781].
CLEC4A interacts with FAM131B (BioGRID) [PMID 33961781]; FAM171A2 (BioGRID) [PMID 33961781]; FGFR1 (BioGRID) [PMID 33961781]; FGFR2 (BioGRID) [PMID 33961781]; FGFR3 (BioGRID) [PMID 33961781]; FGFR4 (BioGRID) [PMID 33961781]; FGFRL1 (BioGRID) [PMID 33961781]; FIRRM (BioGRID) [PMID 33961781]; FLT4 (BioGRID) [PMID 33961781]; FRMD5 (BioGRID) [PMID 33961781]; GLT8D1 (BioGRID) [PMID 33961781]; HLA-C (BioGRID) [PMID 33961781]; HLA-F (BioGRID) [PMID 33961781]; IGDCC3 (BioGRID) [PMID 33961781]; IGSF8 (BioGRID) [PMID 33961781]; IL13RA1 (BioGRID) [PMID 33961781]; IPPK (BioGRID) [PMID 33961781]; ITFG1 (BioGRID) [PMID 33961781]; ITGA6 (BioGRID) [PMID 33961781]; JAK1 (BioGRID) [PMID 33961781]; JAM3 (BioGRID) [PMID 33961781]; KIRREL1 (BioGRID) [PMID 33961781]; LINGO1 (BioGRID) [PMID 33961781]; LMNA (BioGRID) [PMID 24623722]; LRFN1 (BioGRID) [PMID 33961781].
CLEC4A interacts with LRIG3 (BioGRID) [PMID 33961781]; LRRN2 (BioGRID) [PMID 33961781]; LSR (BioGRID) [PMID 33961781]; MCAM (BioGRID) [PMID 33961781]; MICB (BioGRID) [PMID 33961781]; MPZL1 (BioGRID) [PMID 33961781]; MT-ND6 (BioGRID) [PMID 33961781]; NCAM1 (BioGRID) [PMID 33961781]; NDUFB5 (BioGRID) [PMID 33961781]; NECTIN2 (BioGRID) [PMID 33961781]; NECTIN3 (BioGRID) [PMID 33961781]; NEO1 (BioGRID) [PMID 33961781]; NR2F2 (BioGRID) [PMID 33961781]; OCLN (BioGRID) [PMID 33961781]; PCDH1 (BioGRID) [PMID 33961781]; PCDHB13 (BioGRID) [PMID 33961781]; PCDHGA10 (BioGRID) [PMID 33961781]; PCDHGA11 (BioGRID) [PMID 33961781]; PCDHGC3 (BioGRID) [PMID 33961781]; PKP4 (BioGRID) [PMID 33961781]; PLXNA2 (BioGRID) [PMID 33961781]; POM121C (BioGRID) [PMID 33961781]; PTGFRN (BioGRID) [PMID 33961781]; PTK7 (BioGRID) [PMID 33961781]; PTPN6 (HPRD) [PMID 11178971].
CLEC4A interacts with PTPRF (BioGRID) [PMID 33961781]; PTPRK (BioGRID) [PMID 33961781]; PVR (BioGRID) [PMID 33961781]; PXDN (BioGRID) [PMID 33961781]; RBFOX3 (BioGRID) [PMID 33961781]; RBM14 (BioGRID) [PMID 33961781]; RHBDF2 (BioGRID) [PMID 33961781]; RIGI (BioGRID) [PMID 32513696]; RNF213 (BioGRID) [PMID 33961781]; ROBO1 (BioGRID) [PMID 33961781]; ROR1 (BioGRID) [PMID 33961781]; ROR2 (BioGRID) [PMID 33961781]; RPS6KA4 (BioGRID) [PMID 33961781]; RPS6KA5 (BioGRID) [PMID 33961781]; SECTM1 (BioGRID) [PMID 33961781]; SEMA7A (BioGRID) [PMID 33961781]; SIRPA (BioGRID) [PMID 33961781]; SLC2A8 (BioGRID) [PMID 33961781]; SLC39A3 (BioGRID) [PMID 33961781]; SUN2 (BioGRID) [PMID 33961781]; TBL2 (BioGRID) [PMID 33961781]; TGFBR1 (BioGRID) [PMID 33961781]; THADA (BioGRID) [PMID 33961781]; TNFSF9 (BioGRID) [PMID 33961781]; VASN (BioGRID) [PMID 33961781].
CLEC4A interacts with VMA21 (BioGRID) [PMID 33961781]; ZC3HAV1L (BioGRID) [PMID 33961781].